# 5-aminolevulinate synthase activity

Organism: Mus musculus
Source: Gene Ontology annotations
Aspect: molecular function
Evidence codes: IBA biological aspect of ancestor; IDA direct assay; IEA electronic annotation; IMP mutant phenotype; ISO sequence orthology; ISS sequence or structural similarity

Catalysis of the reaction: glycine + H+ + succinyl-CoA = 5-aminolevulinate + CO2 + CoA.

Genes annotated directly (3):
- Alas1 (aminolevulinic acid synthase 1): enables, IMP PMID:24821812; IEA; ISS; IBA; 1 more
- Gcat (glycine C-acetyltransferase (2-amino-3-ketobutyrate-coenzyme A ligase)): enables, IEA
- Alas2 (aminolevulinic acid synthase 2, erythroid): enables, IDA PMID:3557128; IMP PMID:7620186; IDA PMID:8268805; IEA; 3 more

Identifier: GO:0003870
Parent terms: is a N-succinyltransferase activity
